DNA methylation
Homo sapiens, miEAA, miRPathDB GO Biological process mature

microRNAs (17):
- hsa-miR-126-3p
- hsa-miR-17-5p
- hsa-miR-199a-3p
- hsa-miR-19a-3p
- hsa-miR-200a-3p
- hsa-miR-200b-3p
- hsa-miR-212-3p
- hsa-miR-221-3p
- hsa-miR-26a-5p
- hsa-miR-29a-3p
- hsa-miR-29b-3p
- hsa-miR-29c-3p
- hsa-miR-29c-5p
- hsa-miR-320b
- hsa-miR-369-5p
- hsa-miR-429
- hsa-miR-484
